Organism: Homo sapiens
Source: Enrichr library Rare Diseases GeneRIF ARCHS4 Predictions
Set type: genes associated with a disease
Resource: https://www.ncbi.nlm.nih.gov/gene/about-generif

Genes (200):
DUSP2, BTG2, TRAPPC10, OGFR, PELI1, SIGLEC1, INSIG1, OASL, IRF7, CCL3L3, RAB7B, TRAF1, RNF19B, RELT, SERPINB2, PLEK, NFKBIA, PLK3, TNF, UNC93B1, MMP19, TNFRSF1B, FBRS, EHD1, PILRA,
RAPGEF1, FOSL2, NR4A3, CD68, NLRP3, PIK3AP1, HELZ2, FFAR3, OSCAR, MAP2K3, EPOP, SAMSN1, IRAK2, METRNL, RHOG, CSRNP1, IRF5, LAPTM5, PLAUR, SPHK1, SOCS1, SLC2A6, LACTB, ADORA2A, MAN2B1,
IL1RN, TICAM1, STX11, AP5B1, KCNN4, GPR132, GPR84, NFKBIZ, TNFAIP8, LILRB2, CMPK2, PLEKHO1, PARP12, NOD2, NDST2, USP12, DOCK2, TRIP10, BCL2A1, MYO9B, TSPAN33, ELL, CD48, SLC15A3, TNFAIP2,
LILRB4, ADPRH, PFKFB3, RASSF5, SLC43A2, IL27, ABTB2, SUSD6, CD40, DRAM1, SLAMF7, VAV1, RELB, PTGS2, TNFAIP3, PNRC1, CCR7, MX2, ARID5A, PIK3R5, RP11-12A2.1, LILRB5, ELF4, RAB35, TLR2,
TYMP, FMNL1, BCL3, LILRB1, LGALS9, CH507-9B2.1, CCRL2, RUNX3, CRTC2, IRF1, DUSP5, CCL3, ZNF267, TNIP1, GCH1, PRKCD, MAPKAPK2, TNFRSF14, GBP2, IL6, AMPD3, HIVEP2, NFKBID, PML, NLRC5,
GADD45B, SQOR, MOB3C, NFKBIE, PTPN1, RIPK1, NFKB1, ZC3H12A, KMO, STK40, CYTH1, OLR1, PSTPIP2, IL1A, CD83, ACSL1, LCP2, ISG20, CTSZ, CD4, TNIP3, N4BP1, AC013444.1, NINJ1, NIPAL4,
SOCS3, MAP3K8, STAT5A, SBNO2, NEURL3, KLF13, IER3, DOT1L, ADGRE2, JUNB, IL15RA, HCK, MSC, CXCL3, CEBPB, ZNFX1, CD274, SLAMF1, IL1B, IL10RA, NFKB2, FMNL3, CCR5, KDM2A, TOM1,
IL10, TNFSF9, ICAM1, DHX58, LCP1, SRC, ARHGEF2, KDM6B, PPP1R15A, CD80, ETV3, CLCF1, ACOD1, TRIM25, CXCL2, EMILIN2, CXCL8, SOD2, MYO1G, PIM3, LYN, GRAMD1A, IFIH1, TAP1, LITAF

Gene list: Reticuloendotheliosis
